# Integrated Breast Cancer Pathway(Homo sapiens)

Organism: Homo sapiens
Source: Harmonizome dataset WikiPathways Pathways 2014
Set type: pathway

Genes (151):
ABL1, AHR, AKT1, ALKBH1, ANXA1, APOBEC3G, AR, ARAF, ATF1, ATM, ATR, AURKA, BACH1, BAD, BAK1, BARD1, BAX, BCL2, BID, BLM, BMPR1A, BMPR2, BRAF, BRCA1, BRCA2,
CASP3, CASP8, CASP9, CCNB1IP1, CCND1, CDC25A, CDC25B, CDC42, CDH1, CDK2, CDK4, CDK7, CERK, CHEK1, CHEK2, CHUK, CREB1, CSNK1D, CTNNB1, CYP19A1, DAG1, DCAKD, DHTKD1, E2F1, EDAR,
EGFR, EP300, ERAL1, ESR1, FADD, FAU, FER, FILIP1, FOXO1, GADD45A, GDI1, GRIK1-AS2, GRN, GSK3A, HDAC1, HIPK2, HMGCR, IMPA1, IRS1, ITPKC, JAK1, JAKMIP1, JUN, KRAS, LGALS13,
MAP3K13, MAP3K7CL, MAPK1, MAX, MDM2, MMP1, MRE11, MSH2, MSH6, MTOR, MYC, MYCBP2, MYT1, NAB1, NCOA3, NF1, NFKB1, NOXA1, NUP85, PAK1, PHB1, PIAS1, PIGR, PIK3R2, PKIA,
PLK1, PLK3, PML, PPP4R3A, PPP4R3B, PTEN, RAC1, RAD50, RAD51, RAD54L, RALA, RALGAPA1, RAP1A, RASGEF1A, RASGRP3, RB1, RHEB, RHO, RPP38, RRAS, SELENOK, SIRT1, SMAD1, SMAD2, SMAD4,
SMAD6, SMAD7, SMARCA4, SP1, STAT1, STK11, TAB1, TFPI, TGFBR1, TGFBR2, TP53, TPR, TRADD, TSC1, TSC2, UBE2F, USP15, USP16, USP21, USP38, VEGFA, WEE1, XRCC3, ZMIZ1, ZMYND8,
ZNF655

Link: http://www.wikipathways.org/instance/WP1984_r82941
